mitochondrial prohibitin complex
Mus musculus, Gene Ontology annotations

A complex composed of two proteins, prohibitin 1 and prohibitin 2 (PHB1/PHB-1 and PHB2/PHB-2) that is highly conserved amongst eukaryotes and associated with the inner mitochondrial membrane. The mitochondrial prohibitin complex is a macromolecular supercomplex composed of repeating heterodimeric subunits of PHB1 and PHB2. The mitochondrial prohibitin complex plays a role in a number of biological processes, including mitochondrial biogenesis and function, development, replicative senescence, and cell death.

Identifier: GO:0035632
Synonyms: mitochondrial inner membrane prohibitin complex
Parent terms: is a inner mitochondrial membrane protein complex
Aspect: cellular component
Evidence codes: IEA electronic annotation; IPI physical interaction; ISO sequence orthology; ISS sequence or structural similarity

Genes annotated directly (2):
- Phb2 (prohibitin 2): part of, IPI PMID:20959514; ISS; IEA; ISO
- Phb1 (prohibitin 1): part of, IPI PMID:20959514; ISS; IEA; ISO
